cochlear disease
Saccharomyces cerevisiae S288C, Alliance of Genome Resources disease annotations

Pathological processes of the snail-like structure (COCHLEA) of the inner ear (LABYRINTH) which can involve its nervous tissue, blood vessels, or fluid (ENDOLYMPH).

Identifier: DOID:5463
Synonyms: cochlear diseases
Parent terms: is a inner ear disease
Evidence codes: IEA electronic annotation

Associated genes (1):
- YPR003C (uncharacterized protein): implicated via orthology, IEA based on SLC26A4 (Hsa)
